microRNA set: negative regulation of canonical Wnt signaling pathway (GO:0090090)
Species: Gallus gallus
Database: miEAA, GO Annotations indirect mature

microRNAs (1):
- gga-miR-221-3p
